Organism: Rattus norvegicus
Source: Rat Genome Database disease ontology annotations
Evidence codes: IEP expression pattern

Genes annotated directly (1):
- F3 (coagulation factor III, tissue factor): IEP PMID:24831016

Disease: Snake Bites
Bites by snakes. Bite by a venomous snake is characterized by stinging pain at the wound puncture. The venom injected at the site of the bite is capable of producing a deleterious effect on the blood or on the nervous system. (Webster's 3d ed; from Dorland, 27th ed, at snake, venomous)
Identifier: DOID:9007116
Synonyms: Snake Bite; Snakebite; Snakebites; Snake Envenomation; Snake Envenomations
Parent terms: is a Bites and Stings
